SOX2 18358816 ChIP-ChIP MESCs Mouse
Mus musculus, Enrichr library ChEA 2022

Study: PMID:18358816
Set type: target genes near binding peaks of a transcription factor in ChIP experiments
Resource: https://maayanlab.cloud/chea3/

Genes (591):
A2m, Abcb6, Abcc5, Abcd4, Abcg1, Abcg2, Abhd11, Acot1, Acp6, Adam19, Adcy4, Adipor1, Adipor2, Adpgk, Aff4, Agtrap, Amotl2, Ankmy2, Ankrd10, Ankrd37, Ankrd52, Ankrd6, Anp32a, Anxa11, Aox1,
Ap2m1, Apoa2, Apobec1, Apoc1, Arhgap12, Arhgap28, Arl2, Arl6ip5, Armcx1, Arnt, Arsa, Asxl1, Atf7ip, Atp1b1, B4galt6, Baiap2, Bbs5, Blvra, Bmf, Bmp4, Brca1, Brf1, Brwd1, Bsdc1, Btf3l4,
Btn2a2, Cables2, Cacna2d1, Cacybp, Calb2, Camk1g, Camk2n1, Casp3, Casq2, Cbx1, Cbx3, Cbx7, Ccdc28a, Ccdc38, Ccdc60, Cckar, Ccl1, Ccr6, Cd38, Cdca3, Cdh24, Cdk5r2, Cdk5rap1, Cdkn1b, Cdx1,
Cdx4, Cenpl, Cerkl, Cfc1, Chd9, Chml, Cited2, Ckap2l, Ckb, Cldn6, Clpb, Cmtm1, Cnot10, Cobl, Col4a2, Cops4, Coq5, Cpne2, Cpt1a, Crip2, Cripto, Crispld2, Csrp1, Cst3, Ctnnb1,
Cxcl12, Cyp39a1, Dab1, Dalrd3, Dars2, Dbf4, Dcun1d3, Ddah1, Ddx56, Dennd2c, Dido1, Dkk1, Dkk3, Dll1, Dll4, Dmtf1, Dnajb1, Dnajc8, Dpf3, Dppa3, Dpys, Dpysl4, Dst, Dus1l, Dusp1,
Dynll1, Dyrk3, Echdc2, Edn1, Edn2, Eef2k, Ehd1, Eif1, Elmo1, Enah, Enc1, Eno1, Enpp3, Epc2, Epha4, Ephb3, Ephx2, Etaa1, Etv1, Etv4, Etv5, Evx1, Eya1, Fabp1, Fasn,
Fbxl19, Fbxo15, Fbxo27, Fem1a, Fem1c, Fgf4, Fgfr2, Flcn, Flrt3, Fn1, Fos, Foxb1, Foxd3, Foxred2, Frs2, Fubp3, Fundc1, Gad2, Gadd45g, Galr2, Gbx2, Rgs16, Gdf3, Gfra1, Gga2,
Gja1, Gjb3, Gna13, Gna14, Gpa33, Gpc4, Gpr19, Gprc5a, Grap2, Grsf1, Gsc, Gsta4, Gtf2i, Hck, Hdac4, Hesx1, Hexb, Hexim2, Hhip, Hip1r, Hira, Hk3, Hmgcr, Hmmr, Hoxb1,
Hoxb13, Hs3st3b1, Hs6st1, Hs6st2, Hsdl2, Hsp90ab1, Id1, Idua, Ifitm1, Ifitm2, Igfbp2, Il10, Il17rd, Il6st, Impact, Rif1, Insm1, Irak3, Islr2, Itga1, Itgb3bp, Itpk1, Ivd, Jag1, Jak3,
Jarid2, Jup, Kcnn2, Kif18a, Kifc3, Kit, Klf2, Klf9, Klhl2, Klhl21, Klhl5, Lama1, Laptm4a, Ldhb, Lefty1, Lefty2, Liph, Lmbrd2, Lmo4, Lnpep, Lpp, Lrig3, Lrpap1, Lrrc15, Lrrc2,
Lrrc34, Lrrc40, Lrrn2, Lrrtm3, Ly6e, Ly6g6c, Ly75, Lyrm1, Mageh1, Mapk4, Ebf3, Max, Mbtps2, Mcl1, Mcts1, Mllt10, Mllt11, Mllt6, Mmachc, Mme, Mnt, Mobp, Mpzl1, Mras, Mrpl37,
Mrpl40, Mrps23, Msc, Msh6, Msln, Msx2, Mtf2, Mtmr12, Mtss1, Mtus1, Muc1, Mybl2, Mybph, Mycn, Mzf1, Nanog, Nbr1, Nck2, Ndufb3, Nefl, Neurog1, Nfatc3, Nfe2l2, Nfkbia, Nhlh1,
Nid2, Nif3l1, Ninj1, Nkiras2, Nkx2-2, Nodal, Arc, Nolc1, Notch1, Notch4, Nqo1, Nr0b1, Nrarp, Nrp2, Nrsn1, Nt5c2, Ntn1, Ntrk2, Nufip2, Numa1, Numbl, Nup35, Nxph3, Ogt, Olfml2a,
Olig2, Olig3, Onecut1, Osr2, Otop1, Otud7b, Otx2, Paqr8, Parp6, Pax6, Pax7, Pax9, Pbk, Pbxip1, Pccb, Pcdh8, Pcdhga1, Pcdhga10, Pcdhgb7, Pcyox1l, Pdcl3, Pde6a, Pde8a, Pdgfa, Pdgfc,
Pdia5, Pdlim1, Pdpk1, Pdpn, Pdzd7, Pef1, Per2, Phactr1, Phc1, Phospho2, Phtf2, Pin4, Pip5k1b, Pipox, Pkia, Pkn2, Plekha1, Plekha7, Pllp, Plscr1, Plxdc1, Pmpcb, Pnrc2, Porcn, Pou5f1,
Pphln1, Ppil2, Ppil3, Ppm1b, Ppp1r15b, Prcc, Prim2, Rax, Prmt8, Prps1, Prr11, Psen2, Psmb3, Ptch1, Ptf1a, Ptges2, Ptgfrn, Ptma, Rab20, Rab34, Rab4b, Raf1, Rarg, Rbbp5, Rbbp7,
Rbm14, Rbm4b, Rcn1, Rdx, Reep3, Rest, Rfx4, Rgs20, Rhbdd2, Rhoa, Rhob, Rhof, Ric8b, Ripk3, Rmnd5b, Rnase4, Rnd2, Rnf10, Rnf182, Rnf25, Ror1, Rpl23a, Rpl31, Rpl37a, Rpp40,
Rprm, Rps10, Rtn3, Rybp, Sall4, Samm50, Scarb2, Scgb3a1, Scrt1, Sdccag8, Sdhb, Sema4g, Sema6c, Serinc5, Spic, Sertad2, Sesn2, Sesn3, Sez6, Sfrp1, Sftpd, Sfxn1, Spp1, Shf, Shkbp1,
Shroom3, Sirpa, Six2, Slc13a2, Slc15a1, Slc16a6, Slc20a1, Slc25a1, Slc25a27, Slc25a36, Slc25a40, Slc26a2, Slc26a9, Slc27a2, Slc38a2, Slc39a14, Slc3a2, Slc6a1, Slc6a15, Slc7a3, Slc9a2, Slco5a1, Slit2, Smad6, Smarcal1,
Smg7, Sms, Snx10, Socs3, Socs7, Sorbs1, Sox13, Sox2, Sp3, Sparc, Sparcl1, Spats1, Spred1, Spred2, Spry2, Spry4, Src, Srms, St8sia1, Stag1, Stat5a, Stk36, Stk38, Stk40, Stmn1,
Stmn2, Sulf1, Sulf2, Susd2, Sypl2, Tacc2, Taf15, Tagln3, Tbc1d13, Tbc1d9, Tbl1xr1, Tbx20, Tbx3, Tbxas1, Tcea1, Tcea3, Tcf7, Tecta, Tex264, Tfpi, Thap2, Thbs2, Thoc6, Tial1, Tiam1,
Tjp2, Tlr3, Tmbim4, Tmed4, Tmeff1, Tmem131, Tmem177, Tmem40, Tmem60, Tmod3, Tnfrsf12a, Tnpo1, Tomm40l, Tpd52, Tpm4, Trib3, Trim25, Trim34a, Trim36, Trim8, Tspan15, Tspan9, Tssk3, Tubb2b, Tubb3,
Twsg1, Txndc12, Ubb, Ubl3, Uck2, Ufm1, Ugdh, Uhrf2, Unc13a, Upp1, Usp48, Usp5, Vangl2, Vat1, Vav2, Vdac1, Vegfc, Vim, Vps72, Wasf3, Wnt8a, Wsb1, Xpo1, Xrn2, Ythdf1,
Ywhag, Zbtb40, Zc3hav1, Zcchc18, Zcrb1, Zdhhc14, Zfp36l1, Zfp57, Zfp64, Zic2, Zic5, Zscan2, Zswim1, Zswim4, Zw10, Zwint
